# purinergic nucleotide receptor activity

Organism: Homo sapiens
Source: Harmonizome dataset GO Molecular Function Annotations 2015
Set type: molecular function

Combining with a purine nucleotide and transmitting the signal from one side of the membrane to the other to initiate a change in cell activity. (Gene Ontology, GO_0001614)

Genes (21):
P2RX7, PTAFR, P2RY8, GPR87, P2RX6, P2RY14, P2RY1, P2RX4, P2RX3, GPR34, GPR171, P2RX1, P2RY12, P2RY6, P2RY2, P2RY10, P2RY11, P2RY13, P2RX2, P2RY4, P2RX5

Link: http://amigo.geneontology.org/amigo/term/GO:0001614
